Organism: Caenorhabditis elegans
Source: GTRD 18.06
Method: at least one ChIP-seq meta-cluster of the factor in the promoter, -1000 to +100 bp from the transcription start site

Bound genes (1434):
nmad-1, gpd-1, ubc-9, C23G10.7, C04C11.8, F13A7.14, Y17G9B.5, Y24D9A.9, ift-43, F56G4.6, Y53F4B.47, cdc-48.1, F28D1.13, bir-1, ZK563.t1, sna-3, syp-3, R107.5, tbg-1, 21ur-1133, cnk-1, F44E7.17, snx-13, T23F1.t1, 21ur-11631,
W02H5.11, ubc-12, spe-48, enu-3.1, sgo-1, F42D1.5, F09E5.9, R53.9, F42D1.7, C09E7.7, Y54G2A.45, Y38E10A.31, spdl-1, rbm-7, C45G9.11, snu-13, C17D12.t2, T23G11.12, T14B4.3, Y71D11A.7, lea-1, fipr-17, iff-2, tag-267, dhhc-4,
his-59, sec-15, vps-72, epg-8, algn-13, 21ur-13444, Y46E12BL.2, dbt-1, spe-9, spat-2, suf-1, pfd-5, rbd-1, mig-22, rpsa-1, clsp-1, spn-4, B0280.22, C15C6.3, daf-18, C33G3.t2, eelo-2, praf-3, F52C9.t1, fib-1,
Y71F9AL.19, his-63, Y71G12B.30, W02H3.t1, T23F1.9, rpn-3, nasp-2, mut-15, har-1, T06G6.13, R119.1, tre-1, hpr-9, Y57G11C.3, F22F1.9, Y87G2A.1, K05C4.7, uba-1, W04C9.4, imb-1, kin-35, cel-1, T13F2.6, sre-23, F11A10.9,
ZK930.13, D1046.t1, kel-3, rpn-12, pas-3, rpl-5, linc-44, Y73E7A.1, smc-4, vps-51, F07A11.9, mtx-1, bub-1, atx-2, F47E1.t1, mrpl-28, F49C5.14, C55A6.1, R04E5.t5, F49D11.13, F25D1.11, cox-6B, K11H3.t2, F54C9.12, F54H12.5,
mcm-7, bre-4, dif-1, atm-1, maa-1, F44E7.9, coh-4, 21ur-6749, his-37, bmy-1, F49D11.t1, usp-4, rps-28, atg-7, K08E7.11, C14B9.t2, tbb-1, F59A6.11, C18D11.3, W09D6.t1, rheb-1, trap-4, F14B8.t1, T03F7.14, phka-1,
T23F6.3, F30H5.4, ify-1, coa-3, spg-7, F28F8.t3, rpl-39, rps-19, F15G9.t2, rpl-17, C05D2.16, snx-3, erh-1, C53B7.8, Y54G9A.5, lin-53, F29A7.3, clpp-1, pak-2, ndua-2, hpo-9, npp-14, eas-1, F10C1.t1, B0350.73,
mir-243, M28.13, Y7A9D.65, sly-1, Y43F4A.5, ash-2, mrt-2, K04C2.t1, C55B7.11, exos-9, K09H11.9, T10B10.13, lrpr-1, nhr-142, mdt-22, ced-9, Y47D3A.14, K11E4.7, Y39G10AR.9, C55A6.10, ZK1127.6, smn-1, hlh-11, K08F11.6, mtss-1,
W06H8.15, pinn-1, rsp-6, fust-1, R53.4, nsf-1, Y39A1A.t1, Y48A6C.4, sop-3, mir-5595, C17D12.t1, syp-4, Y55F3AR.2, rsr-1, T04C12.15, nurf-1, F25H2.15, Y38E10A.t1, cyn-4, hut-1, tag-266, K07D4.2, mir-353, F15G9.t1, lsy-13,
C16C10.4, atp-5, K11E4.9, fli-1, Y73F8A.1173, cup-14, smcr-8, F56F4.10, lin-7, hrpu-1, pola-1, popl-1, polh-1, pfd-4, 21ur-13751, nhr-49, maph-1.3, rpac-19, M18.6, snpc-3.4, K04C2.11, drr-2, pycr-4, C16A11.2, sls-2.1,
Y48G10A.2, F25F6.t1, W02H5.17, B0393.10, T06G6.15, C27H6.5, K07A1.19, F58F12.1, prp-8, tkt-1, dld-1, nosr-1, hcp-1, rsp-3, melo-2, F56H9.2, skpt-1, hda-6, 21ur-14295, R04E5.t1, Y22D7AL.4, dot-1.1, T02E1.9, rnf-121, rps-17,
F55F3.6, Y82E9BR.30, rpn-6.1, Y47D3A.1, mir-354, knl-1, mtcu-2, lig-1, mrpl-18, W08E12.7, Y75B8A.23, 21ur-13979, K11H12.8, Y17G7B.24, ecps-1, C09B9.80, Y73B6BL.29, W01G7.4, aka-1, K03B8.t1, W04C9.2, R12C12.8, tin-9.2, tftc-1, ndua-8,
Y53C10A.18, T20B12.3, hmg-6, Y41D4B.4, srpa-68, F58G1.11, T27A3.9, B0035.3, rpl-23, Y54E2A.8, dlst-1, Y41E3.459, T26G10.1, F35D11.4, ZC455.t1, rbm-39, psf-1, alg-5, wip-1, F09G2.2, baf-1, F29C4.t1, wht-3, T28D9.13, T21B4.18,
K05C4.2, rpl-21, cey-2, ndc-80, wve-1, Y4C6B.t1, mev-1, F36A2.9, ZK563.8, C39E9.12, wshc-4, F44E7.4, his-58, srdf-3, F41D9.t1, sec-61.B, Y39G10AR.24, mrpl-49, set-21, K11H3.9, C30C11.14, rpn-5, LLC1.120, Y7A9D.63, Y65A5A.t4,
F52H2.t1, C04A11.t1, Y48B6A.21, sco-1, aps-3, cyn-10, C13B4.1, mzt-1, C38C6.9, W06H8.6, fars-1, cox-6A, cpg-1, ostd-1, fbxl-2, B0212.t1, cec-5, rbm-3.1, glh-2, F30A10.9, F38E11.14, C01G10.9, Y48G8AL.17, C49H3.14, ccar-1,
dnj-13, 21ur-6489, linc-153, Y53C10A.17, aqp-9, K12H4.5, ska-1, cct-1, snt-2, ttc-7, F49C5.15, F10E9.4, icd-1, R08C7.12, htz-1, his-67, F32A6.12, rnp-2, rpl-7A, W06H8.5, ubh-4, T03F7.8, ZK643.9, col-2, ufbp-1,
rpl-12, Y24D9A.11, mei-2, rps-20, rocf-1, par-2, T01B4.7, xnd-1, mesp-1, F12F6.11, arv-1, Y53F4B.9, dvc-1, cyc-2.1, lhgd-1, rrsr-1, exos-4.1, ndua-13, elof-1, C29A12.1, mfsd-13.1, F25F6.4, F12F6.14, col-38, plrg-1,
knl-3, efl-1, Y38F2AR.14, C08D8.6, F09E5.3, gfm-1, T24B8.7, C10C6.8, 21ur-12373, ppm-1.G, snpc-3.1, hsr-9, Y53F4B.48, tag-30, C15C6.5, set-2, Y47G6A.14, C08F8.9, C08D8.3, B0412.6, 21ur-11359, thoc-5, M01E5.t1, F32E10.10, bath-42,
F26F4.9, hrpu-2, 21ur-13616, klp-19, F43D9.8, R08D7.8, F02D10.11, C41C4.11, F54E12.2, F17H10.t1, F41D9.15, C26F1.13, eef-1G, mrps-17, W04C9.6, rplp-2.1, vps-4, Y41D4A.4, Y49F6B.8, E02D9.1, idhg-1, nucl-1, pfd-1, cyc-1, uncp-18,
rps-3A, aars-2, sluh-7, C24G6.10, C16A3.15, C08B11.13, Y39A1A.22, slc-36.1, T04A8.17, T25E4.t1, F54C9.14, lig-4, hgap-2, rps-11, spat-1, F56F3.10, ruvb-1, W05F2.3, R01H5.2, Y69A2AR.41, rab-5, exos-8, rps-10, H06I04.8, ife-3,
sls-2.16, C15C6.t1, nuo-1, K09H11.16, F58G1.9, T19B4.8, F01G4.6, ccdc-47, C51F7.3, phip-1, hyls-1, C28G1.8, scpr-1, snpc-1.1, mex-1, rec-1, sws-1, K10B2.4, T06D8.17, smo-1, sqd-1, F22F1.t6, pas-1, spk-1, rpn-2,
mrpl-23, chst-1, ZK1321.4, F25F6.t2, C01G8.1, tpp-2, mrpl-1, pid-5, gei-4, cpsf-1, xnp-1, gna-1, mir-4920, Y45G12B.2, F42F12.14, T23F1.t2, Y48G8AL.7, sup-7, T10B5.13, ttc-4, W05B2.8, ZK994.7, rte-2, F54H12.9, rps-26,
phm-2, anr-58, mrpl-15, W03F8.4, 21ur-5229, sup-6, rps-24, klp-10, sls-2.18, unc-40, set-26, fbxc-23, Y4C6B.3, rpn-11, hira-1, zipt-11, rpl-15, F59C6.15, ddp-1, T24H7.6, K05F1.6, scc-2, C24G6.12, F44A2.10, nstp-10,
B0280.21, M57.t1, nep-26, sms-3, mel-46, rps-8, dpm-3, F32D8.14, F37F2.2, W06H8.16, K01G5.10, K09H9.1, eel-1, rpl-13, Y23H5B.10, T26A8.6, W09B6.4, exoc-7, ama-1, fbxa-90, T06D8.11, linc-92, F59A7.8, F54D5.18, mrpl-55,
Y7A9D.62, H27M09.5, F59C6.19, crn-1, F49C5.t4, F25F2.1, F56F3.11, Y54G2A.70, C01G10.10, mppb-1, supr-1, K02A11.6, F29B9.11, pgk-1, K02A11.5, ppgn-1, W09D6.t2, R53.11, C47G2.14, C40H5.13, Y73F8A.1165, C25A1.1, ntl-11, wee-1.3, Y7A9D.t2,
F56F4.11, txdc-9, F02D10.12, Y23H5A.9, cdd-2, pygl-1, K02A11.9, rbc-2, rict-1, rbm-5, T24B8.12, F09E5.18, C01G10.7, clec-126, C01C4.5, spd-5, sup-24, rpr-1, mys-1, rpl-22, gln-6, emb-1, F38A5.2, fdx-2, C49A9.10,
T15B12.t1, ints-8, F25H2.16, Y23H5B.7, anmt-1, smc-3, dnj-28, klp-18, rpl-36A, smu-2, T23H2.3, ruvb-2, F36H1.17, CC8.2, usp-48, F39H2.3, fbxc-44, czw-1, Y57E12AL.1, C46C2.8, H09I01.2, pmp-3, Y87G2A.18, fkb-2, Y54G11A.2,
C02F5.10, fbxb-85, smrd-1, K10C3.10, F37F2.4, tub-2, Y53F4B.11, 21ur-6245, Y37E3.26, nrde-2, taf-12, hcp-6, Y75B12B.1, K11E4.t5, T23F1.8, C35E7.t1, Y48A6B.3, D2096.7, tbcd-1, F29C4.12, K04C2.10, W03C9.5, gln-3, C47E8.4, K11H12.12,
21ur-356, Y41C4A.23, chmp-7, aipl-1, gtsf-1, F20D12.12, T08B2.13, mec-6, C33G3.12, T10B5.3, Y65A5A.26, egl-30, klp-16, C02F12.t1, enu-3.3, csr-1, D1007.20, figl-1, W08E3.4, atp-1, rad-23, ubc-6, hda-11, M106.6, lias-1,
F47G4.9, F57B10.17, Y71H2AM.20, hel-1, M03C11.3, lem-4, algn-6, slrp-1, syp-5, ssb-1, F09E5.11, F46F11.7, mrpl-12, C07A9.14, ZK484.9, C46C2.12, nxf-1, cpt-2, Y50D4C.5, B0464.9, C08F8.13, D1046.11, vps-25, sri-5, C38C6.t1,
sup-39, C26F1.14, cls-2, F58D5.5, Y37E3.20, ech-5, pcn-1, gex-5, rbg-3, C46F11.4, npp-3, F52C9.10, rom-4, cct-8, F54E7.10, T04C12.29, dagl-2, rpn-9, prcc-1, app-1, par-3, rme-2, R04F11.5, sec-12, egg-5,
thoc-7, rpoa-12, rpl-6, C16C10.13, srh-16, C41C4.9, Y37E3.29, rpl-10a, mex-6, cogc-2, 21ur-3824, mrps-7, K04G7.1, T10B10.t1, H06I04.9, F55H12.7, cts-1, acdh-13, tbc-9, F56B3.11, hsp-90, his-68, swp-1, Y24D9A.10, F47G6.t1,
egg-3, hcp-4, attf-2, cpg-2, ins-39, madf-11, mig-5, syp-6, ciao-1, tag-72, vps-60, T22C1.1, F02D10.14, rpl-18A, lem-2, R166.2, rps-15, unc-85, use-1, fbxb-58, Y24F12A.1, Y57E12AL.6, nra-2, F13H8.2, cdc-73,
D1007.22, dhs-8, spin-4, F48A11.4, his-60, lin-54, Y22D7AL.10, Y54G11A.17, hpo-18, Y47H9A.2, F38H4.16, tos-1, rps-23, ccdc-12, D1046.6, C17G10.14, pus-1, rab-7, C24H12.4, aakb-2, C53B4.3, 21ur-3995, C45G9.2, cdc-14, picd-1,
unc-31, T10B9.12, C29F7.t2, swsn-3, ccf-1, sec-61.G, linc-27, F35G12.7, mib-1, zwl-1, csc-1, sls-2.5, puf-6, mrpl-35, wdr-5.3, cul-4, Y43F4A.t1, mcm-4, Y39A1A.29, dad-1, R148.3, srh-269, ehbp-1, bop-1, vha-18,
F43G6.16, T06C12.16, ajm-1, K10H10.11, C06A1.9, gpap-1, lpd-9, zipt-9, VC5.2, gldi-8, rpl-37A, dnj-11, rib-2, rfc-1, rpl-38, F10C1.16, dnj-29, K07H8.14, C13G3.6, T25E4.3, R04E5.16, 21ur-5, mics-1, F56F4.t2, cox-5A,
oef-1, cwc-15, cpf-2, pph-4.1, dnj-12, Y69A2AR.18, dnsn-1, K08F11.8, T27A3.12, E02C12.12, clec-104, W09G10.t3, C47G2.4, xrep-4, 21ur-12485, F52E10.7, snr-4, mdt-6, T19H12.2, K12D12.5, 21ur-2888, mrps-24, mdt-9, R151.11, 21ur-3718,
Y116A8C.9, rpa-2, sna-2, R06C1.4, tufm-2, wapl-1, snr-2, icd-2, pabp-2, rab-18, F01D4.5, rnp-8, Y62F5A.12, C03B1.16, npp-8, pdhk-2, cdk-9, rps-27A, swsn-7, ddb-1, C14F11.14, vig-1, cyb-2.2, F54C9.17, rpl-24,
R05H5.3, snr-1, WBGene00195249, F41D9.t3, ifet-1, K09H9.7, rpl-28, C51F7.4, 21ur-12807, hex-3, npp-6, prp-19, W04D2.14, C01B10.9, lmtr-3, F54D10.5, F10E9.7, C52E4.8, isy-1, W03F9.1, far-4, F29A7.6, wwp-1, pqn-20, top-2,
tmem-131, akap-17A, nduc-2, M04F3.2, bmk-1, pqbp-1.2, C34E10.10, F32D8.5, cbp-1, C26D10.4, wbp-4, T21B4.t1, tatn-1, sls-2.4, Y69A2AR.39, C54E4.10, pbs-7, F44A2.t1, mre-11, mir-51, sas-4, M02F4.t2, mrpl-40, copd-1, tba-2,
spas-1, F43G6.3, eif-3.C, W03H9.2, puf-3, F33G12.t1, R186.3, ints-4, ima-1, cct-5, F02D10.t2, hmg-4, B0024.11, F09G2.14, F56C11.3, nmat-2, VF23B12L.1, Y47H9A.4, C36A4.4, C45B11.9, rga-3, sph-1, lsm-5, C26C6.14, F49D11.t2,
R04F11.2, F58D5.t1, T04C12.27, K02A4.t2, F36A2.7, iscu-1, F18A11.6, R10E11.10, dip-2, rpl-35, spcs-2, rpb-11, lron-10, dnj-19, ragc-1, F39G3.3, nap-1, T07F10.3, W05F2.6, slmp-1, W03C9.9, T10B9.11, pqn-71, rps-29, C47G2.6,
npp-1, pqn-70, M01F1.4, ndub-8, R10D12.13, ndk-1, eif-2Bgamma, T06D8.9, F54E7.11, B0393.12, afmd-2, rae-1, nhr-47, emc-6, T13C5.6, mog-4, F42A6.6, pfd-3, famh-136, Y82E9BR.3, K10H10.14, ppm-1.A, 21ur-12279, Y55F3BR.17, C17D12.15,
bag-1, Y37E11C.3, R186.8, Y62E10A.20, F41H10.4, vps-32.1, ZK265.10, kbp-5, F52E10.t5, C07H6.2, zfr-1, K02A4.9, C28G1.9, yars-2, mcrs-1, rpl-4, erfa-3, F54C9.16, T03E6.13, F10E9.5, ZK970.11, F26F4.14, kvs-3, F41D9.t2, C18A11.t1,
rad-54.L, W04D2.7, dna-2, elb-1, T02E1.2, metl-1, F15G9.8, cept-2, jmjd-1.2, mrpl-36, icp-1, pcaf-1, tofu-1, Y82E9BR.27, uba-2, H41C03.3, fbp-1, egg-4, hcp-3, 21ur-14704, usp-39, M02F4.t1, rbm-3.2, C15H11.11, ekl-4,
C16D9.11, hrde-1, M02B7.2, Y75B8A.49, cct-7, sec-24.1, F42F12.t1, ztf-7, chs-1, F55F3.t2, linc-84, T10B10.t2, Y38E10A.22, adr-1, Y54G2A.t3, scc-1, C09H10.11, F12F6.17, K08D10.13, 21ur-5867, hat-1, hrpr-1, Y75B12B.12, oma-1, atp-2,
manf-1, algn-14, col-71, Y43D4A.t2, B0412.7, lin-23, tag-124, C56C10.15, tasp-1, ubr-4, Y39A1A.21, K02A4.4, ehs-1, B0464.6, 21ur-13202, set-16, rps-15A, ska-3, T03E6.t1, cyn-3, mlcd-1, R01H5.t1, rsp-7, rpl-32, gex-3,
spig-18, mcm-2, ZK822.t1, gmps-1, Y71F9AL.9, rte-1, F54D5.22, C18A11.t2, F32D8.13, T09F3.4, rod-1, ttll-4, F26E4.16, Y41C4A.9, atad-3, K10D2.5, F10E9.11, ptrn-1, lin-46, sup-35, phb-2, rpl-14, ced-5, F44E2.8, zip-2,
W03G11.t1, rpi-2, phf-14, K04C2.t3, ears-2, cest-5.1, gly-5, jmjd-4, eef-1B.1, fld-1, C34C12.8, gpr-2, cee-1, F17C11.15, hsp-60, trap-3, Y82E9BR.t1, nfi-1, K08E7.t1, F12F6.13, sas-7, ctf-4, sls-2.9, E02H1.1, Y55F3BR.9,
C09H10.13, npp-12, K11E4.t6, F39H11.1, copz-1, nrde-4, eef-2, pid-3, Y39B6A.43, rec-8, Y32B12B.4, K08E7.12, T01B4.t1, Y54E10A.10, exo-1, larp-1, hsp-110, rbbp-5, pole-1, C09B9.t1, F57C2.5, syf-2, aat-3, kin-14, tag-340,
rgr-1, F28F8.12, C26F1.3, arf-6, C18A11.13, npp-7, cap-2, F47E1.13, rpl-29, F54D8.7, F26E4.14, K11H12.13, clu-1, prmt-5, C13G3.8, 21ur-5279, Y69A2AR.t2, K07A1.t1, ZK897.9, sql-1, B0495.9, mir-1831, W06H8.12, ari-1.4, Y17G7B.12,
nhl-2, mir-90, C28A5.1, C33B4.4, Y75B12B.11, nol-10, cwf-19L1, agt-2, mrps-35, F22G12.t1, C50F4.4, ugt-12, Y41D4A.6, btf-1, pck-2, Y106G6H.16, eif-3.B, F46B6.15, garr-1, Y38F2AR.16, taf-11.3, tim-1, xpo-7, C14B9.10, citk-2,
spig-16, hach-1, F52H2.14, chaf-2, coh-3, Y50D4C.8, ZK897.4, rps-12, F25H2.12, rpl-18, wrt-3, F57B9.1, mog-3, rps-27, dli-1, cmtr-1, gst-27, cids-2, kbp-4, K11H3.11, W06H8.17, linc-82, npp-18, duo-3, his-64,
pdtf-1, F59C6.18, F55F3.8, C45B11.8, patr-1, pgl-3, pos-1, ahsa-1, R151.12, C28G1.t1, lin-61, aco-2, Y110A7A.15, D2096.14, prp-40, T08B2.t1, C38D4.10, B0350.t1, T27A8.8, daf-31, mrps-21, math-33, lin-9, C52E4.14, rps-3,
F26G1.1, puf-7, Y75B8A.31, dnj-9, epg-4, F32A6.t1, C15F1.14, Y49F6B.2, F25H9.7, rcor-1, H27M09.6, 21ur-11261, pash-1, C28G1.2, rme-1, Y38E10A.24, tmed-10, ppcd-1, B0041.9, F54D5.9, ufd-3, tmem-107, mex-5, tag-342, ZK994.t2,
21ur-1872, tsr-2, 21ur-10927, lact-9, hpo-29, T10B5.4, C14B9.13, C26B2.7, rnh-2, F22F1.5, rpl-3, C37A2.8, 21ur-11275, K08F11.7, fau-1, lin-35, cox-5B, cert-1, attf-3, B0041.8, F49C5.t2, ima-2, csn-1, hsp-1, K03B8.18,
gly-9, pptr-2, rga-2, E03E2.t1, spe-39, Y48G8AL.18, intk-1, R04E5.t4, let-630, pig-1, T23G11.11, ZK484.10, C40H5.t1, W02H5.2, ngat-1, F22F1.t5, F44E2.9, F39B2.14, gfat-1, mrg-1, Y74C9A.6, pif-1, Y41C4A.11, C34C12.2, Y65B4BR.10,
spgt-1, T04C12.14, sls-2.8, madf-6, mir-4932, hxk-2, hmg-20, cdl-1, ubc-7

Factor: unc-130 (Forkhead box protein unc-130)
